GO term: monoamine transmembrane transporter activity
Species: Bos taurus
Database: Gene Ontology annotations
Description: Enables the transfer of monoamines, organic compounds that contain one amino group that is connected to an aromatic ring by an ethylene group (-CH2-CH2-), from one side of a membrane to the other.
Identifier: GO:0008504
Parent terms: is a active transmembrane transporter activity
Child terms with annotated genes: dopamine:sodium symporter activity (2); norepinephrine:sodium symporter activity (1); serotonin:sodium:chloride symporter activity (2); monoamine:proton antiporter activity (2)
Aspect: molecular function
Evidence codes: IBA biological aspect of ancestor; IEA electronic annotation; ISS sequence or structural similarity

Genes annotated directly (4):
- SLC29A4 (solute carrier family 29 member 4): enables, IBA; IEA
- SLC29A3 (solute carrier family 29 member 3): enables, IEA; ISS
- SLC6A4 (solute carrier family 6 member 4): enables, ISS; IEA
- SLC22A1 (solute carrier family 22 member 1): enables, ISS; IEA

Genes annotated directly: enables, IEA (4):
SLC22A3, SLC6A2, SLC22A2, SLC6A3

Further genes annotated to more specific terms (2):
SLC18A2, SLC18A3
